Organism: Canis lupus familiaris
Source: Gene Ontology annotations
Aspect: biological process
Evidence codes: IBA biological aspect of ancestor; IEA electronic annotation

Genes annotated directly (3):
- NCK1 (NCK adaptor protein 1): involved in, IBA; IEA
- NCK2 (NCK adaptor protein 2): involved in, IBA; IEA
- PTPN1 (protein tyrosine phosphatase non-receptor type 1): involved in, IBA; IEA

Genes annotated directly: involved in, IEA (4):
- AKT3 (AKT serine/threonine kinase 3)
- ATAD3A (ATPase family AAA domain containing 3A)
- DDRGK1 (DDRGK domain containing 1)
- HSPA5 (heat shock protein family A (Hsp70) member 5)

GO term: negative regulation of PERK-mediated unfolded protein response
Any process that stops, prevents or reduces the frequency, rate or extent of the PERK-mediated unfolded protein response.
Identifier: GO:1903898
Synonyms: down regulation of endoplasmic reticulum unfolded protein response; PERK signaling; down regulation of PERK branch of UPR; down regulation of PERK-mediated unfolded protein response; down regulation of PKR-like ER kinase signal transduction; down regulation of UPR signaling by PERK stress sensor; down-regulation of endoplasmic reticulum unfolded protein response; PERK signaling
Parent terms: is a negative regulation of endoplasmic reticulum unfolded protein response; is a regulation of PERK-mediated unfolded protein response
Regulates: negatively regulates PERK-mediated unfolded protein response
